Gene list: CALB1
Species: Homo sapiens
Database: Harmonizome dataset Pathway Commons Protein-Protein Interactions
Description: calbindin 1, 28kDa. The protein encoded by this gene is a member of the calcium-binding protein superfamily that includes calmodulin and troponin C. Originally described as a 27 kDa protein, it is now known to be a 28 kDa protein. It contains four active calcium-binding domains, and has two modified domains that are thought to have lost their calcium binding capability. This protein is thought to buffer entry of calcium upon stimulation of glutamate receptors. Depletion of this protein was noted in patients with Huntington disease. [provided by RefSeq, Jan 2015] (NCBI Entrez Gene Database, 793)
Link: http://www.ncbi.nlm.nih.gov/gene/793
Set type: interacting protein
Association: protein-protein associations from low-throughput or high-throughput protein-protein interaction data
Measurement: association by data aggregation

Genes (171):
ACTB, ALB, ALDOA, ANGPT2, ANKAR, ANXA2, ASPH, ATP1A1, ATP5F1A, ATP6V1G2, BOLA2, BPNT1, CAB39, CACNA1D, CALCOCO2, CALM1, CALU, CASP3, CDIPT, CEP290, CKB, CKM, CKMT1A, CNTNAP2, CPLX1,
CRISPLD2, DCD, DDAH1, DNAJA1, DNM1, DPYSL2, DRC4, DSG1, DSP, DTD1, DYNLL1, ECH1, EEF1A1, EIF5A, EMD, ENO3, ERC2, EXOC1, EXOC4, FAR1, FBXO2, FH, FLG2, FLNA, FLNC,
FSCN1, FYCO1, GAPDH, GDI1, GDI2, GEMIN2, GEMIN4, GNAI1, GPC4, GRB10, GSTM1, GUK1, HADHA, HADHB, HBA2, HIRIP3, HNRNPA2B1, HNRNPF, HRNR, HSP90AA1, HSPA5, HSPA6, HSPA8, HSPA9, HSPB1,
IGHG1, IKBKG, IMPA1, IQCB1, IQGAP3, ITGA11, LDHAL6A, LOX, LPCAT2, LTN1, MAG, MAP1B, MAPRE1, MDH1, MRPL16, MSR1, MYH9, MYO1C, NAP1L1, NEFM, NUDT3, NUP188, OXCT1, PAFAH1B1, PCP4,
PCP4L1, PEA15, PEBP1, PFDN2, PGAM1, PGD, PGK1, PPP3R1, PRDX1, PRKDC, PSMA1, PSMA2, PSMA3, PSMA4, PSMA5, PSMA6, PSMA7, PSMB1, PSMB2, PSMB3, PSMB5, PSMB6, PSMB7, PTPN11, QDPR,
RAB14, RAB1A, RAB35, RAB3C, RANBP9, RCN2, RNH1, RRBP1, SEC16A, SERPINH1, SGPL1, SH3BGRL2, SKP1, SLC25A3, SLC5A3, SMN2, SPATA24, SQOR, STXBP1, SVOPL, SYN2, THBS1, TPI1, TRIM21, TRPV5,
TRPV6, TUBA1A, TUBA1B, TUBA1C, TUBA4A, TUBA4B, TUBB, TUBB2A, TUBB3, TUBB4B, TUBB6, TUBB8, TWF2, UBE2K, UBE2V1, UBE3B, UCHL1, VAMP2, XPOT, YBX1, YWHAB
